Structure: primary palate mesenchyme
Species: Mus musculus
Database: Alliance of Genome Resources curated wild-type expression
Identifier: EMAPA:17644
Parent terms: is a oral region mesenchyme; part of primary palate
Aspect: anatomical structure

Genes expressed here (33):
- Adam8 (a disintegrin and metallopeptidase domain 8): (TS22, RNA in situ) PMID:15580619
- Anxa1 (annexin A1): (TS23, immunohistochemistry) PMID:8719346; (TS21, immunohistochemistry) PMID:8719346
- Anxa2 (annexin A2): (TS21, immunohistochemistry) PMID:8719346
- Anxa4 (annexin A4): (TS21, immunohistochemistry) PMID:8719346; (TS23, immunohistochemistry) PMID:8719346
- Anxa5 (annexin A5): (TS21, immunohistochemistry) PMID:8719346; (TS23, immunohistochemistry) PMID:8719346
- Anxa6 (annexin A6): (TS23, immunohistochemistry) PMID:8719346; (TS21, immunohistochemistry) PMID:8719346
- Arhgap29 (Rho GTPase activating protein 29): (TS22, immunohistochemistry) PMID:28817352
- Bgn (biglycan): (TS21, RNA in situ) PMID:12666199; (TS22, RNA in situ) PMID:12666199; 1 more
- Bmp2 (bone morphogenetic protein 2): (TS22, RNA in situ) PMID:2226202
- Ceacam1 (CEA cell adhesion molecule 1): (TS23, immunohistochemistry) PMID:8896983
- Cxcr2 (C-X-C motif chemokine receptor 2): (TS22, immunohistochemistry) PMID:11444905
- Dcn (decorin): (TS23, RNA in situ) PMID:12666199; (TS21, RNA in situ) PMID:12666199; 2 more
- Efnb1 (ephrin B1): (TS22, RNA in situ) PMID:19032981
- Efnb2 (ephrin B2): (TS22, RNA in situ) PMID:19032981
- Efnb3 (ephrin B3): (TS22, RNA in situ) PMID:19032981
- Fgf10 (fibroblast growth factor 10): (TS23, RNA in situ) PMID:27826253
- Fgf7 (fibroblast growth factor 7): (TS22, RNA in situ) PMID:7655084
- Flrt2 (fibronectin leucine rich transmembrane protein 2): (TS23, RNA in situ) PMID:19635589
- Gsc (goosecoid homeobox): (TS22, RNA in situ) PMID:20549719; (TS23, RNA in situ) PMID:20549719; 1 more
- Hoxa2 (homeobox A2): (TS22, immunohistochemistry) PMID:19653318; (TS22, immunohistochemistry) PMID:10789828; 6 more
- Lgr5 (leucine rich repeat containing G protein coupled receptor 5): (TS21, RNA in situ) PMID:9920770
- Osr2 (odd-skipped related 2): (TS20, RNA in situ) PMID:11520675
- Pcna (proliferating cell nuclear antigen): (TS22, immunohistochemistry) PMID:12666199
- Prkar2b (protein kinase, cAMP dependent regulatory, type II beta): (TS21, immunohistochemistry) PMID:7775586; (TS20, immunohistochemistry) PMID:7775586; 1 more
- Six2 (sine oculis-related homeobox 2): (TS22, immunohistochemistry) PMID:31765609; (TS23, immunohistochemistry) PMID:31765609
- Smad2 (SMAD family member 2): (TS22, immunohistochemistry) PMID:12815624
- Snai1 (snail family zinc finger 1): (TS22, RNA in situ) PMID:20549719; (TS23, RNA in situ) PMID:20549719; 1 more
- Specc1l (sperm antigen with calponin homology and coiled-coil domains 1-like): (TS21, immunohistochemistry) PMID:31943082; (TS22, immunohistochemistry) PMID:31943082
- Sult2a1 (sulfotransferase family 2A, dehydroepiandrosterone (DHEA)-preferring, member 1): (TS22, RNA in situ) PMID:30452639
- Tgfb1 (transforming growth factor, beta 1): (TS22, immunohistochemistry) PMID:12666199
- Tgfb2 (transforming growth factor, beta 2): (TS22, immunohistochemistry) PMID:12666199
- Tgfb3 (transforming growth factor, beta 3): (TS22, immunohistochemistry) PMID:12666199
- Twist1 (twist basic helix-loop-helix transcription factor 1): (TS23, immunohistochemistry) PMID:18697225
